Factor: mof (males absent on the first) (part 2 of 2)
Species: Drosophila melanogaster
Database: GTRD 18.06
Method: at least one ChIP-seq meta-cluster of the factor in the promoter, -1000 to +100 bp from the transcription start site

Bound genes, continued:
FBgn0037744, FBgn0038035, FBgn0038421, FBgn0038639, FBgn0039177, FBgn0039450, FBgn0039959, FBgn0040237, FBgn0044510, FBgn0051713, FBgn0052226, FBgn0053199, FBgn0058178, FBgn0082953, FBgn0083984, FBgn0086047, FBgn0086082, FBgn0259234, FBgn0259700, FBgn0259704, FBgn0259705, FBgn0259979, FBgn0260388, FBgn0260441, FBgn0261014,
FBgn0261353, FBgn0261381, FBgn0263740, FBgn0263755, FBgn0264740, FBgn0264741, FBgn0264751, FBgn0264816, FBgn0265180, FBgn0265182, FBgn0265189, FBgn0265190, FBgn0265191, FBgn0265193, FBgn0265434, FBgn0265625, FBgn0265988, FBgn0266452, FBgn0267727, FBgn0267912, FBgn0285962, fbl, Fbl6, Fbw5, Fbxl4,
FBXO11, Fbxo42, Fcp1, Fdh, fdl, Fdx1, Fdx2, FeCH, Fem-1, Fen1, feo, Fer3, Fgop2, fh, Fib, Fibp, fidipidine, FIG4, Fign, Fim, Fip1, fipi, Fis1, Fit1, Fit2,
Fitm, Fkbp12, Fkbp39, Fkbp59, fl(2)d, Flacc, Flad1, FLASH, flfl, fliI, fln, Flo2, flr, flw, Fmr1, fmt, Fnta, Fntb, foi, for, FoxK, Fpgs1, Fpps, fra, frc,
FRG1, frj, Frl, frtz, fry, fs(1)h, fs(1)K10, fs(1)N, fs(1)Yb, Fs(2)Ket, fs(2)ltoPP43, fsd, Fsn, ftz-f1, fu, Fuca, FucT6, FucTB, Fur1, fusl, fwd, fwe, fws, fy, fzr,
fzy, g, G9a, GAA1, Gabat, GABPI, galectin, Galk, galla-1, galla-2, Galphai, Galphao, Galphaq, Galphas, Galt, GalT1, gammaCOP, gammaSnap1, gammaTub23C, gammaTub37C, GAPcenA, Gapdh1, Gapvd1, Gar1, garz,
Gas41, GatA, GATAd, GatB, GatC, gb, gbb, Gbeta13F, Gbeta5, Gbeta76C, GC1, GCC185, GCC88, GckIII, gcl, Gclc, Gclm, Gcn2, Gcn5, Gcna, GCS1, GCS2alpha, GCS2beta, Gdap2, Gdi,
gdl, gdl-ORF39, Ge-1, gek, Gem2, Gem3, geminin, Gen, Gfat2, gfzf, Gga, Ggamma1, ghi, gig, GIIIspla2, Gint3, Gip, Girdin, gish, Git, Gk1, Gk2, gkt, GLaz, GlcAT-I,
GlcAT-S, GlcT, Gle1, Glg1, GlnRS, glo, Glo1, Glos, glu, GluProRS, GluRS-m, Glyat, Glyp, GlyRS, Glys, GM130, Gmap, Gmd, Gmer, GMF, Gmppb, GNBP1, GNBP2, GNBP3, Gnf1,
Gnpat, Gnpnat, Gnptab, gny, goe, gol, Golgin104, Golgin245, Golgin97, Gorab, Gos28, Got1, Got2, Gp150, Gp210, Gp93, Gpat4, Gpdh1, Gpdh3, GPHR, gpp, Gprk1, Gprk2, Gr63a, Graf,
GramD1B, Grasp65, grau, Grip128, Grip163, Grip71, Grip84, Grip91, grn, grnd, gro, grp, Grp170, grsm, Grx1, Grx3, Grx5, Gs1, Gs1l, Gs2, GstD11, GstE1, GstE10, GstE13, GstE14,
GstO1, GstT2, GstT3, GstZ1, Gtpx, gudu, Gug, gukh, gus, gw, gwl, GXIVsPLA2, Gyc76C, Gycalpha99B, Gycbeta100B, Gyf, gzl, H, Hacd2, Hacl, Hakai, hang, Hap40, Haspin, Hat1,
hay, HBS1, Hcf, Hcs, hd, HDAC1, HDAC3, HDAC4, HDAC6, hdm, HEATR2, hebe, Hecw, heix, Hel25E, Hel89B, Helz, Hem, HemK1, HemK2, hemo, Hen1, hep, heph, her,
HERC2, Herc4, Herp, Hers, Hexim, hfp, hfw, Hgsnat, Hibch, Hil, Hinfp, HINT1, HIP, HIP-R, Hip1, Hip14, HipHop, Hipk, HIPP1, Hira, His1:CG33804, His2Av, His3.3A, His3.3B, His4r,
HisCl1, HisRS, hiw, Hmbs, Hmgcl, Hmgcr, Hml, Hmr, Hmt-1, Hmt4-20, Hmu, Hn, Hnf4, hng1, hng2, HnRNP-K, Ho, hob, hog, holn1, homer, hook, hop, Hou, how,
HP1b, HP1c, HP1D3csd, HP4, HP5, Hpf1, Hph, hpo, hppy, Hpr1, hpRNA:CR18854, hpRNA:CR32207, HPS1, HPS4, Hr39, Hr78, Hr96, Hrb27C, Hrb87F, Hrb98DE, Hrd3, hrg, hrm, Hrs, Hs2st,
Hs6st, Hsc20, Hsc70-3, Hsc70-4, Hsc70-5, Hsepi, Hsf, Hsl, Hsp110, Hsp60A, Hsp68, Hsp83, HSPC300, htk, HtrA2, hts, htt, Hus1-like, HUWE1, Hyccin, hyd, Hydr1, Hydr2, Hyls1, hyx,
hzg, I-2, Ibf1, Ibf2, IBIN, Ice1, Ice2, icln, Icmt, ics, idc, Ide, Idh, Idh3a, Idh3b, Idh3g, Idi, if, ifc, Ifrd1, IFT43, IFT52, Ih, IKKbeta, IKKepsilon,
IleRS, IleRS-m, Ilk, Ilp5, IM18, imd, Iml1, Imp, Impbeta11, inaE, inc, Incenp, indra, Indy, Ing3, Ing5, Ino80, INPP5E, InR, insv, IntS1, IntS10, IntS11, IntS12, IntS14,
IntS2, IntS3, IntS4, IntS6, IntS8, IntS9, Invadolysin, Inx5, Ip259, IPIP, Ipk1, Ipk2, iPLA2-VIA, Ipo9, Ipp, Ir31a, Ir60b, Ir60e, Ir76a, Irbp, Irbp18, Irc, Ire1, Irk3, Irp-1A,
Irp-1B, IRSp53, Iru, IscU, Isha, Iswi, Itgbn, Itpr, ix, jagn, janA, janB, jar, Jarid2, Jasper, jb, jdp, jet, Jhbp4, JhI-21, jigr1, JIL-1, jing, JMJD4, JMJD6,
JMJD7, Jon25Bi, Jon65Ai, Josd, jp, Jra, JTBR, jub, jumu, Jupiter, jvl, Jwa, Kank, Kap-alpha1, Kap-alpha3, Kap3, Karybeta3, Kat60, kat80, Kaz, kcc, Kcmf1, KdelR, Kdm3, Kdm4A,
Kdm4B, Kdm5, kdn, Kdsr, Keap1, Kebab, kek4, kel, ken, kermit, key, Khc, Khc-73, kibra, Kif3C, kin17, kipf, kis, kkv, klar, Klc, KLHL18, Klp10A, Klp31E, Klp3A,
Klp64D, Klp67A, Klp98A, Kmn1, Kmn2, koi, Kots, Kpc1, Kpc2, Kr-h2, kra, kraken, kri, krimp, Krn, KrT95D, krz, ksh, ksr, kst, kto, Ku80, Kua, kud, kug,
kuk, Kul, kune, kuz, Kyat, kz, l(1)10Bb, l(1)G0004, l(1)G0020, l(1)G0196, l(1)G0289, l(1)G0320, l(2)05714, l(2)34Fd, l(2)37Bb, l(2)37Cb, l(2)37Cd, l(2)dtl, l(2)gd1, l(2)gl, l(2)k01209, l(2)k05819, l(2)k09022, l(2)k09848, l(2)k09913,
l(2)k10201, l(2)k14505, l(2)SH0834, l(3)04053, l(3)05822, l(3)07882, l(3)72Dn, l(3)72Dp, l(3)73Ah, l(3)76BDm, l(3)87Df, l(3)L1231, l(3)mbn, l(3)mbt, l(3)psg2, L2HGDH, La, Lac, lace, Lam, Lamp1, Lamtor1, Lamtor2, Lamtor3, Lamtor4,
Lamtor5, LanB1, LanB2, lap, Lap1, Lar, lark, larp, Larp4B, Larp7, Las, Lasp, lbk, LBR, Lcp2, Lcp3, Lcp9, Ldaf1, ldbr, lds, Leash, lectin-22C, lectin-24Db, lectin-28C, lectin-33A,
Lectin-galC1, Lerp, Letm1, LeuRS, LeuRS-m, levy, lgs, Lhr, lic, lig, lili, lilli, LIMK1, lin, lin-52, Lint-1, Lint-O, Liprin-alpha, Liprin-beta, Lipt1, Lipt2, Lis-1, Lk6, Lkb1, lmgA,
lmgB, Lmpt, lncRNA:CR31044, lncRNA:CR32027, lncRNA:CR32368, lncRNA:CR32582, lncRNA:CR32660, lncRNA:CR33942, lncRNA:CR33963, lncRNA:CR41257, lncRNA:CR42549, lncRNA:CR42646, lncRNA:CR42657, lncRNA:CR42861, lncRNA:CR42862, lncRNA:CR43130, lncRNA:CR43144, lncRNA:CR43148, lncRNA:CR43241, lncRNA:CR43242, lncRNA:CR43256, lncRNA:CR43493, lncRNA:CR43496, lncRNA:CR43604, lncRNA:CR43656,
lncRNA:CR43685, lncRNA:CR43686, lncRNA:CR43718, lncRNA:CR43765, lncRNA:CR43808, lncRNA:CR43830, lncRNA:CR43911, lncRNA:CR43918, lncRNA:CR43958, lncRNA:CR43961, lncRNA:CR43995, lncRNA:CR44068, lncRNA:CR44078, lncRNA:CR44092, lncRNA:CR44103, lncRNA:CR44127, lncRNA:CR44172, lncRNA:CR44178, lncRNA:CR44209, lncRNA:CR44218, lncRNA:CR44284, lncRNA:CR44294, lncRNA:CR44299, lncRNA:CR44316, lncRNA:CR44392,
lncRNA:CR44410, lncRNA:CR44415, lncRNA:CR44417, lncRNA:CR44440, lncRNA:CR44441, lncRNA:CR44458, lncRNA:CR44463, lncRNA:CR44467, lncRNA:CR44503, lncRNA:CR44517, lncRNA:CR44518, lncRNA:CR44536, lncRNA:CR44556, lncRNA:CR44662, lncRNA:CR44679, lncRNA:CR44712, lncRNA:CR44726, lncRNA:CR44759, lncRNA:CR44784, lncRNA:CR44809, lncRNA:CR44814, lncRNA:CR44816, lncRNA:CR44826, lncRNA:CR44831, lncRNA:CR44895,
lncRNA:CR44966, lncRNA:CR44986, lncRNA:CR44994, lncRNA:CR45165, lncRNA:CR45168, lncRNA:CR45181, lncRNA:CR45187, lncRNA:CR45212, lncRNA:CR45215, lncRNA:CR45221, lncRNA:CR45277, lncRNA:CR45297, lncRNA:CR45298, lncRNA:CR45321, lncRNA:CR45339, lncRNA:CR45421, lncRNA:CR45433, lncRNA:CR45444, lncRNA:CR45463, lncRNA:CR45471, lncRNA:CR45472, lncRNA:CR45473, lncRNA:CR45474, lncRNA:CR45475, lncRNA:CR45478,
lncRNA:CR45530, lncRNA:CR45632, lncRNA:CR45660, lncRNA:CR45668, lncRNA:CR45670, lncRNA:CR45684, lncRNA:CR45717, lncRNA:CR45937, lncRNA:CR45939, lncRNA:CR45973, lncRNA:CR46085, lncRNA:CR46119, lncRNA:CR46257, lncRNA:CR46258, lncRNA:CR46268, lncRNA:Hsromega, lncRNA:roX1, lncRNA:roX2, lncRNA:yar, Lnk, Lnpk, lobo, loco, loj, lok,
lolal, Lon, loqs, lost, LPCAT, Lpin, Lpt, lqf, lqfR, Lrch, LRP1, Lrp4, Lrpprc2, LRR, Lrr47, Lrrk, Lsd-1, LSm-4, LSm1, Lsm10, Lsm11, Lsm12a, LSm7, lsn, Lst8,
lt, Ltn1, LTV1, lute, lva, lwr, LysB, LysRS, Lztr1, m-cup, M1BP, M6, mAcon1, Mad, Mad1, mad2, Madm, mael, Maf1, MAGE, Magi, mago, MagR, magu, mahe,
mahj, mal, mam, MAN1, Map205, Map60, MAPk-Ak2, Mapmodulin, Marc, Marcal1, Marf, Marf1, mars, mask, Mat1, Mat89Ba, mats, Mau2, Max, mbc, MBD-like, MBD-R2, mbf1, mbm, mbo,
Mbs, mbt, Mccc1, Mccc2, Mcm10, Mcm2, Mcm3, Mcm5, Mcm6, Mcm7, Mco4, MCPH1, Mcr, MCTS1, MCU, Mdh1, Mdh2, mdlc, mdu, mdy, me31B, Med, MED1, MED10, MED11,
MED14, MED15, MED16, MED17, MED18, MED19, MED20, MED21, MED22, MED23, MED24, MED25, MED26, MED27, MED28, MED30, MED31, MED4, MED6, MED7, MED8, MED9, Mef2, mEFG1, mEFTs,
mEFTu1, mEFTu2, Megf8, mei-217, mei-218, mei-38, mei-41, mei-9, mei-P22, mei-P26, mei-S332, mei-W68, Meics, meigo, Mekk1, melt, Meltrin, Membrin, Men-b, MEP-1, Mer, Mesh1, MESK2, MESR4, MESR6,
MetRS, MetRS-m, Mettl14, Mettl2, Mettl3, Mettl4, Mettl5, mew, Mfap1, Mfe2, mfr, mfrn, MFS10, MFS15, MFS16, MFS17, MFS18, MFS3, Mgat1, Mgat2, Mgat3, Mgat4a, mge, mgr, Mgstl,
Mgtor, mh, Mhcl, mi, Mi-2, mia, mib1, mib2, Mic26-27, Mical, MICAL-like, MICU1, MICU3, mIF2, mIF3, Miga, milt, mim, Mink, mino, mio, mip120, mip130, mip40, Mipp1,
mir-1008, mir-11182, mir-2496, mir-2497, mir-2501, mir-279, mir-303, mir-308, mir-318, mir-34, mir-3641, mir-3643, mir-3645, mir-4910, mir-4911, mir-4912, mir-4918, mir-4942, mir-4949, mir-4958, mir-4974, mir-4977, mir-4980, mir-4981, mir-4985,
mir-9380, mir-9384, mir-982, mir-994, mir-995, mir-iab-8, Miro, Mis12, Mitf, Mitofilin, mkg-p, Mkk4, Mkp, MKP-4, Mkrn1, Mks1, Mlc-c, mld, mldr, mle, MME1, Mms19, mms4, mmy, Mnat9,
mnb, MnM, Mnn1, Mnt, Mo25, Mob2, Mob3, Mob4, Moca-cyp, Mocs2A, Mocs2B, mod, mod(mdg4), modSP, Moe, mof, moi, Mon1, Mondo, moon, mop, mor, mora, morgue, Mov10,
Mpc1, Mpcp2, Mpp6, Mppe, Mps1, mr, mRF1, MRG15, MrgBP, Mrgn1, mri, mrj, Mrm2, mrn, mRNA-cap, MRP, Mrp4, mRpL1, mRpL10, mRpL11, mRpL12, mRpL13, mRpL15, mRpL16, mRpL17,
mRpL18, mRpL19, mRpL2, mRpL20, mRpL21, mRpL22, mRpL23, mRpL24, mRpL27, mRpL28, mRpL3, mRpL32, mRpL33, mRpL34, mRpL35, mRpL36, mRpL37, mRpL38, mRpL39, mRpL4, mRpL40, mRpL41, mRpL42, mRpL43, mRpL44,
mRpL45, mRpL47, mRpL48, mRpL49, mRpL50, mRpL51, mRpL52, mRpL53, mRpL54, mRpL55, mRpL9, mRpS10, mRpS11, mRpS14, mRpS16, mRpS17, mRpS18A, mRpS18B, mRpS18C, mRpS2, mRpS21, mRpS22, mRpS23, mRpS24, mRpS25,
mRpS26, mRpS28, mRpS29, mRpS30, mRpS31, mRpS33, mRpS35, mRpS6, mRpS7, mRpS9, mRRF2, mrt, Mrtf, mrva, ms(3)K81, msb1l, MSBP, Msh6, msi, msk, msl-1, msl-2, msl-3, msn, Msp300,
msps, mst, Mst36Fa, Mst85C, Mt2, MTA1-like, Mtap, Mtch, mtd, mTerf3, mTerf5, MTF-1, mtgo, mth, Mthfs, mthl1, mthl10, mthl14, mthl15, mthl2, mthl7, mthl9, Mtl, Mtmr6, MtnA,
mTor, Mtp, Mtpalpha, MTPAP, Mtpbeta, Mtr4, mts, mtsh, mtSSB, mTTF, mtTFB2, mu2, muc, mud, Mul1, Mulk, Mur11Da, Mur2B, mura, mus101, mus201, mus301, mus304, mus312, mus81,
muskelin, mute, Muted, Mvb12, Mvd, Mvk, mxc, mxt, Myb, Mybbp1A, myd, Myd88, myo, Myo31DF, Myo61F, Myo95E, MYPT-75D, mys, Mys45A, Myt1, N, Naa15-16, Naa20A, Naa30A, Naa35,
Naa40, Naa60, Naa80, Nab2, nac, Nacalpha, nAChRalpha7, nAChRbeta3, NaCP60E, Nadk1a, Nadk1b, Nadk2, Nadsyn, nahoda, Nak, nan, nanos, NANS, Nap1, NaPi-III, Naprt, Nasp, NAT1, Naus, Naxd,
Naxe, Nbr, nbs, NC2alpha, NC2beta, Nca, ncd, nclb, ncm, Ncoa6, Nct, ND-13A, ND-13B, ND-15, ND-18, ND-19, ND-20, ND-23, ND-24, ND-30, ND-39, ND-42, ND-49, ND-51, ND-75,
ND-ACP, ND-AGGG, ND-ASHI, ND-B12, ND-B14, ND-B14.5A, ND-B14.5B, ND-B14.7, ND-B15, ND-B16.6, ND-B17, ND-B17.2, ND-B18, ND-B22, ND-B8, ND-MLRQ, ND-MNLL, ND-MWFE, ND-PDSW, ND-SGDH, Ndc1, Ndc80, Ndf, Ndfip, NdufA3,
NdufV3, neb, Neb-cGP, Nedd4, Nedd8, nej, Nelf-A, NELF-B, Nelf-E, Nemp, nemy, Neos, Nep1, Nep7, Nepl19, Nepl20, Nepl3, Nepl8, nero, nes, nesd, neur, Nf-YA, Nf-YB, Nf-YC,
Nf1, NFAT, Nhe3, NHP2, NijB, Nin, ninaB, ninaG, NiPp1, Nipped-A, Nipped-B, Nipsnap, NitFhit, nito, NKAIN, NLaz, Nle, Nlp, nmd, Nmd3, Nmda1, Nmdmc, nmdyn-D6, nmdyn-D7, Nmnat,
nmo, Nmt, Nnf1a, Nnf1b, Nnk, Nnp-1, NO66, Noa36, Noc1, Noc2, Noc3, nocte, nod, noi, nolo, Non1, Non2, Non3, nonA, nonA-l, nonC, Nop10, Nop17l, Nop56, Nop60B,
nopo, Nopp140, norpA, Nost, Not1, Not10, Not11, Not3, Np, NP15.6, Npc1a, Npc2a, Npc2b, Npc2e, Nph, Npl4, Nprl2, Nprl3, Nrd1, Nrg, nrv2, nrv3, Nrx-1, Nrx-IV, Ns1,
Ns2, Ns4, NSD, Nse1, Nse4, Nsf2, nsl1, nSMase, nst, Nsun2, Nt5a, Nt5c, Ntan1, ntc, Ntf-2, Ntf-2r, Nthl1, Ntmt, NTPase, NtR, Nuak, Nubp1, Nubp2, Nubpl, NUCB1,
nudC, nudE, nuf, Nuf2, Nufip, Nulp1, Nup107, Nup133, Nup153, Nup154, Nup160, Nup188, Nup205, Nup214, Nup35, Nup358, Nup37, Nup43, Nup44A, Nup50, Nup54, Nup58, Nup62, Nup75, Nup93-1,
Nup93-2, Nup98-96, Nurf-38, nwk, nxf2, Nxf3, nxf4, Nxt1, O-fut1, oaf, Oat, Oatp30B, obe, Obp47b, Obp56b, Obp93a, Obp99b, oc, ocm, Ocrl, Oda, Odj, Oga, Ogdh, Ogg1,
ohgt, okr, Oli, omd, Opa1, Opbp, opm, or, Or67b, Or71a, Or9a, Orai, orb, orb2, Orc2, Orc3, Orc4, Orc5, Orc6, Orcokinin, orion, ORMDL, Orp8, osa, Osbp,
Oseg1, Oseg5, Oseg6, osi, Ost48, OstDelta, Ostgamma, osy, Ote, ova, ox, OXA1L, Oxp, oxt, oys, p, p115, p120ctn, p23, p24-1, P32, p38a, p38b, p47, p53,
P58IPK, P5CDh1, P5cr, P5cr-2, pAbp, Pabp2, pad, Paf-AHalpha, Paics, Paip1, Paip2, Pak, Pak3, Pal1, pall, pan, PAN2, PAN3, Panx, papi, PAPLA1, Papss, Papst2, par-1, par-6,
Parg, Paris, park, Parp1, pasha, pasi1, pasi2, Pask, Past1, Pat1, path, Patj, Patr-1, Patronin, Patsas, pav, Pax, Pbgs, pbl, Pbp45, Pbp49, Pbp95, Pc, Pcf11, pch2,
PCID2, Pcif1, pck, Pcl, pcm, Pcmt, PCNA, PCNA2, pcs, pcx, Pcyt1, PDCD-5, Pde11, Pde6, Pde9, pdgy, Pdha, Pdhb, Pdk, Pdp, Pdrg1, pds5, Pdss2, Pdxk, PDZ-GEF,
pea, Pect, Pef, PEK, pelo, pen-2, peng, Pep, Pex1, Pex10, Pex11ab, Pex11c, Pex12, Pex13, Pex14, Pex16, Pex19, Pex2, Pex3, Pex5, Pex6, Pez, Pfdn1, Pfdn2, Pfdn4,
Pfdn5, Pfdn6, Pfrx, Pgam5, Pgant1, Pgant3, Pgant4, Pgant5, Pgant6, Pgant7, PGAP1, PGAP2, PGAP3, PGAP5, Pgd, Pgi, Pgk, Pgls, Pglym78, Pgm1, Pgm2a, PGRP-LA, PGRP-LD, PGRP-SA, PGS1,
ph-d, Phae1, Phax, Phb2, PheRS-m, Phf5a, Phf7, PhKgamma, Phm, pho, phol, phr, phr6-4, phtf, PI31, Pi3K21B, Pi3K59F, Pi3K68D, Pi3K92E, Pi4KIIalpha, Pi4KIIIalpha, pic, PICK1, pico, pie,
Piezo, Pif1, Pif1A, Pif1B, PIG-A, PIG-B, PIG-C, PIG-F, PIG-G, PIG-H, PIG-K, PIG-L, PIG-M, PIG-N, PIG-O, PIG-P, PIG-Q, PIG-T, PIG-U, PIG-V, PIG-Wa, PIG-Wb, PIG-X, PIG-Z, pigeon,
pigs, Pih1D1, pim, Pink1, Pino, pins, PIP4K, pippin, pira, pirk, Pis, Pisd, pit, pita, Pits, Pitslre, piwi, pix, pk, Pka-C1, Pka-C3, Pka-R1, Pka-R2, pkaap, Pkc98E,
Pkn, Plap, Plc21C, PLCXD, Pld3, Pldn, Plekhm1, PlexA, PlexB, Pli, pll, Plod, Plp, plu, plum, plx, Plzf, PMCA, Pmi, Pmm2, PMP34, Pms2, pn, Pngl, PNKP,
Pnn, PNPase, pns, PNUTS, Poc1, pod1, poe, Pof, PolA1, PolA2, PolD1, PolD2, PolD3, POLDIP2, PolE1, PolE2, PolE4, PolG2, PolH, PolI, polo, PolQ, Polr1A, Polr1B, Polr1C,
Polr1D, Polr1E, Polr1F, Polr1H, Polr2A, Polr2B, Polr2C, Polr2D, Polr2E, Polr2F, Polr2H, Polr2I, Polr2J, Polr2K, Polr2L, Polr3A, Polr3B, Polr3C, Polr3D, Polr3E, Polr3F, Polr3G, Polr3H, Polr3I, Polr3K,
PolrMT, polybromo, PolZ1, PolZ2, Pomp, pon, pont, Pop1, Pop2, Pop4, Pop5, por, porin, POSH, Pp1-87B, Pp1-Y1, Pp1alpha-96A, Pp2A-29B, Pp2B-14D, Pp2C1, Pp4-19C, ppan, Ppat-Dpck, Ppcdc, Ppcs,
PpD3, Pph13, ppk29, ppk5, ppl, PPO3, Ppox, PPP4R2r, pps, Ppt1, Ppt2, PpV, pr, prage, PRAS40, Prat, PrBP, prd1, pre-mod(mdg4)-AA, pre-mod(mdg4)-AB, pre-mod(mdg4)-AD, pre-mod(mdg4)-AE, pre-mod(mdg4)-B, pre-mod(mdg4)-C, pre-mod(mdg4)-E,
pre-mod(mdg4)-G, pre-mod(mdg4)-H, pre-mod(mdg4)-I, pre-mod(mdg4)-J, pre-mod(mdg4)-K, pre-mod(mdg4)-L, pre-mod(mdg4)-N, pre-mod(mdg4)-O, pre-mod(mdg4)-P, pre-mod(mdg4)-T, pre-mod(mdg4)-U, pre-mod(mdg4)-V, pre-mod(mdg4)-W, pre-mod(mdg4)-X, pre-mod(mdg4)-Y, pre-mod(mdg4)-Z, prel, Prestin, prg, Prim2, primo-1, Prip, PRL-1, Proc-R, prod,
promL, ProRS-m, Prosalpha2, Prosalpha3, Prosalpha4, Prosalpha5, Prosalpha6, Prosalpha7, Prosap, Prosbeta1, Prosbeta2, Prosbeta3, Prosbeta4, Prosbeta5, Prosbeta6, Prosbeta7, Prp18, Prp19, Prp3, Prp31, Prp38, Prp39, Prp40, Prp4k, Prp5,
Prp6, Prp8, Prps, Prtl99C, Prx2, Prx3, Prx4, Prx5, Prx6a, Psa, Psf1, Psf2, Psf3, Psi, psidin, PSMG1, Psn, psq, pst, Pstk, Pten, pths, Ptip, PTP-ER, Ptp10D,
Ptp52F, Ptp61F, Ptp69D, Ptpa, Ptpmeg, Ptpmeg2, PTPMT1, Ptth, puc, puf, pug, pum, puml, Pur-alpha, Pus1, Pus10, Pus7, put, Pvr, px, Pxt, pygo, PyK, Pym, Pyroxd1,
pyx, pzg, QIL1, qkr54B, qkr58E-3, qless, qm, Qsox1, qtc, r, r-l, r2d2, Rab1, Rab10, Rab11, Rab14, Rab18, Rab19, Rab2, Rab21, Rab23, Rab26, Rab27, Rab3-GAP, Rab30,
Rab32, Rab35, Rab39, Rab3GAP1, Rab4, Rab40, Rab5, Rab6, Rab7, Rab8, Rabex-5, RabGGTa, RabGGTb, RabX1, RabX6, Rac1, Rack1, Rad1, Rad17, Rad23, rad50, Rad51D, Rad60, Rad9, Rae1,
Raf, RAF2, RagA-B, RagC-D, Rai1, Rala, RalGPS, Ran, Ranbp16, Ranbp21, RanBP3, RanBPM, RanGAP, ranshi, Rap1, Rap2l, raptor, ras, Ras64B, Ras85D, raskol, rasp, Rassf, RASSF8, Rat1,
Ravus, raw, rb, Rb97D, Rbbp5, Rbcn-3A, Rbcn-3B, Rbf, Rbf2, Rbfox1, Rbm13, Rbp1, Rbp1-like, Rbpn-5, Rbsn-5, Rca1, Rcc1, Rcd-1, Rcd1, Rcd2, Rcd4, Rcd5, rdgA, rdgBbeta, rdx,
rec, Reck, RecQ4, RecQ5, ReepA, ReepB, Reepl1, ref(2)P, Ref1, REG, Reg-2, Regnase-1, regucalcin, Rel, Remo, rempA, Rep, Reph, Reps, rept, REPTOR-BP, retm, Rev1, RfC3, RfC38,
RfC4, RFeSP, Rfk, Rfx, rg, Rga, Rgk1, rgr, Rh4, Rhau, rhea, Rheb, rhi, rho-4, rho-6, rho-7, Rho1, RhoBTB, RhoGAP100F, RhoGAP15B, RhoGAP16F, RhoGAP19D, RhoGAP54D, RhoGAP68F, RhoGAP71E,
RhoGAP92B, RhoGAP93B, RhoGAPp190, RhoGDI, RhoGEF3, RhoGEF4, RhoU, Ric, RIC-3, ric8a, Rich, rictor, Rif1, Rift, Rilpl, Rim2, rin, Rint1, RIOK1, RIOK2, Rip11, Ripalpha, rl, Rlb1, Rlip,
Rm62, Rme-8, RN-tre, RNASEK, RNaseX25, RNaseZ, Rnb, Rnf11, Rnf146, RNF220, rngo, rnh1, rno, Rnp4F, RnpS1, RnrL, RnrS, ro, robls54B, robo1, Roc1a, Roc2, rod, Roe1, rogdi,
roh, Rok, Root, Rop, roq, row, Rox8, RPA1, Rpe, rpk, RpL10, RpL10Ab, RpL11, RpL12, RpL13, RpL13A, RpL14, RpL15, RpL17, RpL18, RpL18A, RpL19, RpL21, RpL22, RpL23,
RpL23A, RpL24, RpL24-like, RpL26, RpL27, RpL27A, RpL28, RpL29, RpL3, RpL30, RpL31, RpL32, RpL34a, RpL34b, RpL35, RpL35A, RpL36, RpL36A, RpL37-1, RpL37A, RpL38, RpL39, RpL4, RpL40, RpL41,
RpL5, RpL6, RpL7, RpL7-like, RpL7A, RpL8, RpL9, RpLP0, RpLP0-like, RpLP1, RpLP2, Rpn1, Rpn10, Rpn11, Rpn12, Rpn13, Rpn2, Rpn3, Rpn5, Rpn6, Rpn7, Rpn8, Rpn9, Rpp14a, Rpp14b,
Rpp20, Rpp21, Rpp25, Rpp30, RpS10a, RpS10b, RpS11, RpS13, RpS14a, RpS14b, RpS15, RpS15Aa, RpS15Ab, RpS16, RpS17, RpS18, RpS19a, RpS2, RpS20, RpS21, RpS23, RpS24, RpS25, RpS26, RpS27,
RpS27A, RpS28a, RpS28b, RpS29, RpS3, RpS30, RpS3A, RpS4, RpS5a, RpS6, RpS7, RpS8, RpS9, Rpt1, Rpt2, Rpt3, Rpt3R, Rpt4, Rpt5, Rpt6, Rpt6R, Rrp1, Rrp40, Rrp42, Rrp46,
Rrp47, Rrp5, Rrp6, Rs1, Rsbp15, Rsf1, Rsph1, Rsph3, rswl, Rtc1, RtcB, Rtel1, rtet, Rtf1, RtGEF, Rtnl1, Rtnl2, rtv, Rubicon, rudhira, rumi, rump, rush, rut, rux,
RYBP, S, S1P, S6k, S6kII, S6KL, SA1, sac, Sac1, Saf-B, Saf6, SAK, sals, Sam-S, SamDC, san, Sans, santa-maria, Sap-r, Sap130, Sap30, Sap47, Sar1, Sara, Sas-4,
Sas-6, sau, sav, sax, Saysd1, sba, Sbat, Sbds, Sbf, sbr, Sc2, SC35, scaf6, SCaMC, Scamp, SCAR, scaRNA:MeU5-C46, scaRNA:MeU5-G38, scat, SCCRO, SCCRO3, SCCRO4, Sce, sced, scf,
Scgalpha, Scgbeta, Schip1, schlank, Scm, scny, SCOT, Scox, ScpX, scra, scramb1, scramb2, scrib, Scsalpha1, ScsbetaA, ScsbetaG, scu, Sdc, SdhA, Sdhaf3, SdhB, SdhBL, SdhC, SdhD, sds22,
sea, Sec10, Sec13, Sec15, Sec16, Sec20, Sec23, Sec24AB, Sec24CD, Sec3, Sec31, Sec5, Sec61alpha, Sec61beta, Sec61gamma, Sec63, Sec71, Sec8, Secp43, SecS, sei, Seipin, sel, SelG, SelR,
SelT, Sem1, Sema1b, Sema2a, senju, Septin1, Septin2, Septin4, Septin5, SERCA, Serinc, SerRS, SerT, sesB, Sesn, Set, Set1, Set2, Set8, Setd3, Setx, SF1, SF2, Sf3a1, Sf3a2,
Sf3b1, Sf3b2, Sf3b3, Sf3b6, sfl, Sfmbt, Sfp24F, Sfp26Ad, Sfxn2, Sgf11, Sgf29, sgg, sgl, sgll, Sgs3, Sgt, Sgt1, Sh3beta, SH3PX1, Shab, shams, Shawn, Shc, shg, shi,
Shmt, shn, shop, shot, shrb, Shrm, shtd, shv, sicily, sick, side-II, side-VII, SIDL, sif, sigmar, Sik2, Sik3, Sil1, sima, simj, Sin1, Sin3A, sina, sinu, sip2,
sip3, Sirt2, Sirt4, Sirt6, Sirt7, Sirup, siz, Sk2, skd, Ski6, Skp2, SkpA, SkpB, sktl, sky, sl, slam, Slbp, Slc25A46a, Sld5, sle, slgA, Slh, sli, Slik,
slim, Slimp, Slip1, SLIRP1, SLIRP2, sll, Slmap, slmb, slmo, slo, SLO2, sloth1, sloth2, slpr, Slu7, slv, slx1, smash, SmB, SMC1, SMC2, SMC3, SMC5, SMC6, SmD1,
SmD2, SmD3, SmE, SmF, smg, Smg5, smid, Smn, smo, Smox, Sms, SMSr, Smu1, Smug, Smurf, Smyd3, Smyd4-1, Smyd4-4, Smyd5, SmydA-8, snama, Snap24, Snap29, Snapin, sncRNA:128,
sncRNA:157, sncRNA:204, sncRNA:641, sncRNA:649, sncRNA:CR43603, sncRNA:CR43701, snf, SNF4Agamma, Snm1, sno, Snoo, snoRNA:185, snoRNA:229, snoRNA:291, snoRNA:2R:9445205, snoRNA:2R:9445410, snoRNA:gcl-a, snoRNA:Irbp-a, snoRNA:M, snoRNA:Me18S-A1576, snoRNA:Me18S-A469, snoRNA:Me18S-C1096, snoRNA:Me18S-C1366, snoRNA:Me18S-C1831, snoRNA:Me18S-C1968,
snoRNA:Me18S-C419, snoRNA:Me18S-G1620, snoRNA:Me18S-U1356a, snoRNA:Me18S-U1356b, snoRNA:Me28S-A1666a, snoRNA:Me28S-A2113, snoRNA:Me28S-A3407a, snoRNA:Me28S-A774a, snoRNA:Me28S-A774b, snoRNA:Me28S-C2645a, snoRNA:Me28S-C2645b, snoRNA:Me28S-C2645c, snoRNA:Me28S-C3227a, snoRNA:Me28S-C3227b, snoRNA:Me28S-G2173, snoRNA:Me28S-G3081a, snoRNA:Me28S-G3253, snoRNA:Me28S-G3255a, snoRNA:Me28S-G980, snoRNA:Me28S-U1848, snoRNA:Me28S-U2134a, snoRNA:Me28S-U2134b, snoRNA:Me28S-U3344a, snoRNA:MeU6-A47, snoRNA:Or-aca2,
snoRNA:Or-aca4, snoRNA:Or-aca5, snoRNA:Or-CD11a, snoRNA:Or-CD11b, snoRNA:Or-CD11c, snoRNA:Or-CD8, snoRNA:Psi18S-1086, snoRNA:Psi18S-1275, snoRNA:Psi18S-1295, snoRNA:Psi18S-920, snoRNA:Psi18S-996, snoRNA:Psi28S-1153, snoRNA:Psi28S-1175a, snoRNA:Psi28S-1232, snoRNA:Psi28S-2444, snoRNA:Psi28S-2562, snoRNA:Psi28S-2622, snoRNA:Psi28S-2626, snoRNA:Psi28S-2648, snoRNA:Psi28S-2949, snoRNA:Psi28S-3308, snoRNA:Psi28S-3342, snoRNA:SC35-b, snoRNA:U14:30Ea, snoRNA:U14:30Eb,
snoRNA:U49:66Da, snoRNA:U49:66Db, Snp, Snr1, Snrk, snRNA:U1:21D, snRNA:U1:95Ca, snRNA:U4:39B, snRNA:U5:35D, snRNA:U5:63BC, snRNA:U6:96Ac, snRNP-U1-70K, snRNP-U1-C, SNRPG, Snup, Snx1, Snx16, Snx17, Snx21, Snx27, Snx3, Snx6, snz, Socs16D, Socs36E,
Socs44A, Sod1, Sod2, sofe, sol, solo, Son, sordd1, Sos, sotv, Sou, sowah, Sox102F, Sox14, SoYb, SP1173, sp3, spag, spartin, spas, Spase12, Spase22-23, Spase25, Spc105R, Spc25,
spd-2, spdi, SpdS, Spec2, spel1, spen, Spf30, Spf45, spg, Spg7, spi, spict, spin, spir, spirit, Sply, Spn, spn-A, spn-B, spn-D, spn-E, spn-F, Spn27A, Spn28Db, Spn31A,
Spn55B, Spn77Bb, Spn88Ea, Spn88Eb, spoon, Spp, SppL, Spps, Spred, Sps1, Sps2, Spt, Spt-I, Spt20, Spt3, spt4, Spt5, Spt6, Spt7, Sptz, Spx, spz6, sqd, sqh, Sqor,
squ, sra, Sras, Src42A, Src64B, SREBP, Srg3, srl, Srlp, Srp14, Srp19, Srp54, Srp54k, Srp68, Srp72, Srp9, SrpRalpha, SrpRbeta, Srrm1, Srrm234, srw, Srx, Sry-alpha, Sry-beta, Sry-delta,
Ssadh, Ssb-c31a, Ssdp, Sse, ssh, ssp, ssp2, ssp3, SsRbeta, Ssrp, sstn, Ssu72, ssx, st, sta, stac, Stam, Start1, stas, Stat92E, stau, stc, stck, ste24a, step,
sti, stil, Stim, Sting, Stip1, stj, stl, Stlk, stmA, Stoml2, strat, Strip, Strump, Stt3B, STUB1, sturkopf, stwl, stx, sty, Su(dx), su(f), Su(fu), Su(H), su(Hw), Su(P),
su(sable), Su(Tpl), Su(var)2-10, Su(var)2-HP2, Su(var)205, Su(var)3-3, Su(var)3-7, su(w[a]), Su(z)12, sub, subdued, sug, Sugb, Sulf1, Sumo, superdeath, Sur-8, Surf1, Surf4, Surf6, sut1, SuUR, Suv3, Svil, Svip,
sw, swa, SWIP, Swip-1, swm, sws, Sws1, Swt1, sxc, Sxl, Syb, syd, Sym, Syn2, Syngr, Sys1, Syt14, Syx13, Syx16, Syx17, Syx18, Syx1A, Syx5, Syx6, Syx7,
T48, Tab2, tacc, Taf1, Taf10, Taf10b, Taf11, Taf12, Taf13, TAF1B, TAF1C-like, Taf2, Taf3, Taf4, Taf5, Taf6, Taf7, Taf8, Taf9, tai, Tailor, Tak1, Taldo, tamo, Tango10,
Tango11, Tango14, Tango2, Tango4, Tango5, Tango6, Tango9, tank, tant, Tao, Tap42, tapas, Tapdelta, Targ3, Task6, Task7, Tasp1, tau, tay, Taz, Tb, Tbc1d15-17, TBC1D16, Tbc1d22, TBC1D23,
TBC1D5, TBC1d7, Tbc1d8-9, Tbca, Tbcc, Tbcd, Tbce, Tbp, TBPH, Tcs1, Tcs3, Tcs4, Tcs5, Tcs6, Tctp, Tdg, Tdrd3, tea, tef, tefu, Teh1, tej, temp, Tep2, Tep3,
Tes, tex, TFAM, Tfb1, Tfb4, Tfb5, TfIIA-L, TfIIA-S, TfIIB, TfIIEalpha, TfIIEbeta, TfIIFalpha, TfIIFbeta, TfIIS, Tg, Tgi, tgo, Tgs1, Tgt, TH1, THADA, THG, tHMG1, tHMG2, tho2,
thoc5, thoc6, thoc7, thr, ThrRS, Tif-IA, tilB, Tim10, Tim17b, Tim17b1, Tim23, Tim8, Tim9a, Tim9b, timeout, Tina-1, tinc, Tip60, Tis11, tko, tkv, Tlk, Tm1, TM9SF2, TM9SF3,
TM9SF4, Tmem131, Tmem18, Tmem214, TMEM216, Tmem43, Tmem63, Tmep, Tmf, Tmhs, tmod, Tmtc3, Tmtc4, Tmx3, Tnks, Tnpo, Tnpo-SR, toc, tok, Tom20, Tom40, Tom7, Tom70, Tomosyn, Top1,
Top2, Top3alpha, Top3beta, Topors, TORIP, Torsin, tos, tow, TP53INP, Tpc1, Tpi, TpnC73F, TppII, Tpr2, Tpst, Tpt, tra, tra2, Traf6, tral, TRAM, Trap1, Trax, trbd, trc,
Trc8, trem, Trf, Trf2, Trf4-1, trio, Trissin, Trl, Trm1, Trm7-32, Trm7-34, Trmt112, Trmt6, Trmt61, tRNA:Ala-AGC-2-8, tRNA:Ala-CGC-1-2, tRNA:Ala-CGC-1-3, tRNA:Arg-TCG-1-1, tRNA:Arg-TCG-2-2, tRNA:Glu-TTC-1-4, tRNA:Glu-TTC-1-5, tRNA:His-GTG-1-2, tRNA:His-GTG-1-3, tRNA:Ile-AAT-2-1Psi, tRNA:iMet-CAT-1-4,
tRNA:iMet-CAT-1-5, tRNA:Leu-CAA-2-3, tRNA:Leu-TAA-2-1, tRNA:Leu-TAG-1-1, tRNA:Leu-TAG-1-2, tRNA:Lys-CTT-1-10, tRNA:Lys-CTT-2-1Psi, tRNA:Lys-TTT-2-1, tRNA:Met-CAT-1-1, tRNA:Pro-CGG-1-1, tRNA:Pro-CGG-2-3, tRNA:Ser-AGA-3-2, tRNA:Ser-CGA-1-3, tRNA:Ser-TGA-1-1, tRNA:Ser-TGA-2-1, tRNA:Thr-AGT-1-2, tRNA:Thr-AGT-1-4, tRNA:Thr-AGT-2-1, tRNA:Trp-CCA-2-2, tRNA:Trp-CCA-2-4, tRNA:Trp-CCA-2-6, tRNA:Tyr-GTA-1-7, tRNA:Tyr-GTA-1-8, tRNA:Val-CAC-1-1, tRNA:Val-CAC-2-3,
Trp1, Trpgamma, Trpm, TrpRS, TrpRS-m, trr, Trs20, Trs23, Trs31, Trs33, trsn, trus, trx, Trx2, Trxr1, TrxT, Try29F, Ts, Tsc1, Tsen15, Tsen2, Tsen34, Tsf2, TSG101, tsh,
Tsp26A, Tsp39D, Tsp3A, Tsp42Ed, Tsp42Ee, Tsp42Ef, Tsp66E, Tsp86D, Tsp96F, Tsp97E, tsr, Tsr1, tst, tsu, Ttc1, Ttc19, Ttd14, tth, Tti1, TTLL12, TTLL15, TTLL4A, TTLL4B, TTLL5, ttm50,
tty, tub, tud, Tudor-SN, tum, tun, Tusp, tut, tw, tweek, twf, twin, twit, twr, tws, twy, Txl, tyf, tyn, TyrRS, TyrRS-m, tzn, U2A, U2af38, U2af50,
U3-55K, U4-U6-60K, Uba1, Uba2, Uba3, Uba4, Uba5, Ubc10, Ubc2, Ubc4, Ubc6, Ubc7, UbcE2H, UbcE2M, Ube3a, Ube4B, Ubi-p5E, Ubi-p63E, ubl, UBL3, Ublcp1, Ubqn, Ubr1, Ubr3, Uch,
Uch-L5, Uck, Ucp4A, udd, udt, Uev1A, Ufc1, Ufd1, Ufd4, Ufl1, Ufm1, Ufsp1, Ugalt, Uggt, UGP, Ugt303B2, Ugt316A1, Ugt35D1, Ugt36A1, Ugt36F1, Uhg1, Uhg2, Uhg3, Uhg4, Uhg5,
Uhg8, UK114, Ulp1, unc, unc-104, Unc-115a, unc-119, unc-13, unc-4, unc-5, Unc-76, Unc50, uncNacbeta, und, unk, uno, Unr, Upf1, Upf2, Upf3, upSET, Uqcc1, UQCR-11, UQCR-14, UQCR-6.4,
UQCR-C1, UQCR-C2, UQCR-Q, uri, Urm1, Urod, Uros1, Use1, Usf, ush, usp, Usp1, Usp10, Usp12-46, Usp14, Usp15-31, Usp16-45, Usp2, Usp20-33, Usp30, Usp32, Usp39, Usp47, Usp5, Usp7,
Usp8, Utx, Uvrag, Uxs, Uxt, uzip, ValRS, Vamp7, Vang, vap, Vap33, vari, vas, Vav, velo, Veneno, ver, vers, Vha100-1, Vha100-2, Vha100-4, Vha13, Vha16-1, Vha16-5, Vha26,
Vha36-1, Vha55, Vha68-1, Vha68-2, VhaAC39-1, VhaAC39-2, VhaAC45, VhaM9.7-a, VhaM9.7-b, VhaM9.7-c, VhaPPA1-1, VhaSFD, Vhl, viaf, vib, vig, vig2, vih, vimar, vir, vis, vlc, Vlet, vls, Vm32E,
Vml, vnc, Vps11, Vps13, Vps13B, Vps13D, Vps15, Vps16A, Vps16B, Vps2, Vps20, Vps24, Vps26, Vps28, Vps29, Vps33B, Vps35, Vps36, Vps37B, Vps39, Vps4, Vps45, Vps50, Vps51, Vps52,
Vps53, Vps60, Vps8, vret, Vrp1, vsg, Vsp37A, Vta1, vtd, Vti1a, wac, wake, wal, wap, wapl, wash, WASp, waw, Wbp2, wcd, wcy, wda, wdb, wde, Wdfy2,
wdn, Wdr24, Wdr33, Wdr37, Wdr59, Wdr62, WDR79, Wdr81, Wdr82, Wdr92, Wee1, wek, wfs1, wge, wgn, wkd, wls, wmd, Wnk, Wnt5, woc, wol, wrd, wrm1, wrm2,
WRNexo, wts, wuho, wus, Wwox, X11L, x16, Xbp1, Xe7, xit, XNP, Xpac, Xpc, Xpd, Xport-A, Xport-B, XRCC1, Xrcc2, Xxylt, yata, yellow-f2, yem, Yeti, Yip1d1, yki,
Ykt6, YL-1, YME1L, Yod1, Ype, Ypel, yps, yrt, Ythdc1, Ythdf, ytr, z, Zaf1, ZAP3, ZC3H3, Zcchc7, zda, Zdhhc8, zetaCOP, zf30C, Zfrp8, Zif, Zip102B, Zip48C, Zip88E,
Zip99C, ZIPIC, Zir, Ziz, Zmynd8, Zn72D, ZnT35C, ZnT49B, ZnT63C, ZnT77C, ZnT86D, zpg, Zpr1, zuc, Zw10, Zwilch, Zyx
